Gene list: GOBP_MITOTIC_SPINDLE_ORGANIZATION
Species: Mus musculus
Database: MSigDB 2026.2.Mm, GO biological process
Description: mitotic spindle organization
Exact source: GO:0007052

Members (139):
Plk2, Kansl1, Incenp, Cdca8, Efhc1, Dctn2, Abraxas1, Cfap100, Ccnb1, Chek2, Tbce, Kifc5b, Khdc3, Gpsm2, Tpr, Chmp7, Golga2, Plk1, Birc5, Psrc1, Cltc, Tubg1, Cenpe, Cpap, Spice1,
Sass6, Kpnb1, Map1s, Cep192, Kif3b, Nudc, Cenph, Tacc1, Rangrf, Poldip2, Nup62, Nuf2, Stag1, Ilk, Lsm14a, Ccsap, Vps4b, Cep97, Mybl2, Plk5, Aurka, Tacc2, Eml3, Wdr62, Prc1,
Eml1, Racgap1, Chmp2b, Numa1, Stmn1, Misp, Chmp3, Snhg15, Kif2a, Vcp, Spc25, Plk3, Tpx2, Smc1a, Spast, Gnai1, Cep57l1, Poc1a, Nek2, Chmp2a, Hnrnpu, Arhgef10, Afg2b, Chmp5, Zfp207,
Pcnt, Chmp6, Map4, Chmp4c, Aurkc, Nin, Rab11a, Kansl3, Kif23, Stag2, Dync1h1, Ripor2, Cdkl5, Mzt1, Flna, Bora, Dctn1, Cep57, Wrap73, Dctn6, Dlgap5, Parp3, Cep126, Kifc1, Pibf1,
Uhrf1, Hspa1b, Rcc1, Fsd1, Nat9, Pkd1, Aurkb, Map10, Prickle1, Ankrd53, Rae1, Abraxas2, Chmp1a, Map9, Fam110a, Bccip, Ptpa, Kif11, Clasp2, Ccdc61, Ints13, Aaas, Sbds, Tubg2, Ccdc66,
Clasp1, Drg1, Stil, Ndc80, Ckap2l, Kif4, Ckap5, Rhoa, Chmp1b, Smc3, Kif15, Cdc20, Tacc3, Hspa1a
